SERPINA5
Homo sapiens, Enrichr library BioPlex 2017

Set type: proteins that physically interact with the named protein or belong to its complex
Resource: http://bioplex.hms.harvard.edu/

Genes (10):
- FURIN (furin, paired basic amino acid cleaving enzyme)
- MIA2 (MIA SH3 domain ER export factor 2)
- CANX (calnexin)
- EPSTI1 (epithelial stromal interaction 1)
- HECTD3 (HECT domain E3 ubiquitin protein ligase 3)
- ZZEF1 (zinc finger ZZ-type and EF-hand domain containing 1)
- WWOX (WW domain containing oxidoreductase)
- MIA3 (MIA SH3 domain ER export factor 3)
- FBXO2 (F-box protein 2)
- HGFAC (HGF activator)
